regulation of small GTPase mediated signal transduction
Danio rerio, Gene Ontology annotations

Any process that modulates the frequency, rate or extent of small GTPase mediated signal transduction.

Identifier: GO:0051056
Synonyms: regulation of small GTPase-mediated signal transduction
Parent terms: is a regulation of intracellular signal transduction
Regulates: regulates small GTPase-mediated signal transduction
Child terms with annotated genes: regulation of ARF protein signal transduction (22); regulation of Rab protein signal transduction (4); regulation of Ral protein signal transduction (1); regulation of Rac protein signal transduction (8); regulation of Rho protein signal transduction (36); regulation of Ras protein signal transduction (9); positive regulation of small GTPase mediated signal transduction (13); negative regulation of small GTPase mediated signal transduction (24)
Aspect: biological process
Evidence codes: IBA biological aspect of ancestor; IEA electronic annotation; IGI genetic interaction

Genes annotated directly (3):
- arhgap19 (Rho GTPase activating protein 19): involved in, IBA
- diaph2 (diaphanous related formin 2): acts upstream of or within, IGI with ZFIN:ZDB-MRPHLNO-090115-1, ZFIN:ZDB-MRPHLNO-150928-1 PMID:26086034
- inf2 (inverted formin 2): acts upstream of or within, IGI with ZFIN:ZDB-MRPHLNO-090115-1, ZFIN:ZDB-MRPHLNO-150928-1 PMID:26086034

Genes annotated directly: involved in, IEA (28):
arhgap22a, arhgap22b, arhgap24, arhgap25, arhgap29a, arhgap29b, arhgap45a, arhgap45b, arhgef10, arhgef10la, arhgef10lb, chn2, garnl3, gmip, ralgapa1, ralgapa2, ralgapb, rap1gap2a, rap1gap2b, rap1gapb, rap1gapl, si:ch211-247j9.1, sipa1, sipa1l1, sipa1l2a,
sipa1l2b, sipa1l3, tsc2

Further genes annotated to more specific terms (77):
- gbf1 (golgi brefeldin A resistant guanine nucleotide exchange factor 1)
- cyth4b (cytohesin 4b)
- cyth3a (cytohesin 3a)
- pik3cg (phosphatidylinositol-4,5-bisphosphate 3-kinase, catalytic subunit gamma)
- arhgap17a (Rho GTPase activating protein 17a)
- dennd4a (DENN domain containing 4A)
- arhgef3l (Rho guanine nucleotide exchange factor (GEF) 3, like)
- shoc2 (SHOC2 leucine rich repeat scaffold protein)
- itsn2b (intersectin 2b)
- myo7aa (myosin VIIAa)
- rasa2 (RAS p21 protein activator 2)
- arhgap20 (Rho GTPase activating protein 20)
- bcr (BCR activator of RhoGEF and GTPase)
- rasa3 (RAS p21 protein activator 3)
- cyth2 (cytohesin 2)
- spry4 (sprouty homolog 4 (Drosophila))
- iqsec3a (IQ motif and Sec7 domain ArfGEF 3a)
- stard8 (StAR related lipid transfer domain containing 8)
- arfgef3 (ARFGEF family member 3)
- arfgef1 (ARF guanine nucleotide exchange factor 1)
- eps8l1b (EPS8 signaling adaptor L1b)
- stard13b (StAR related lipid transfer domain containing 13b)
- iqsec2b (IQ motif and Sec7 domain ArfGEF 2b)
- rasal1a (RAS protein activator like 1a (GAP1 like))
- abraa (actin binding Rho activating protein a)
- iqsec2a (IQ motif and Sec7 domain ArfGEF 2a)
- cdc42se2 (CDC42 small effector 2)
- git1 (GIT ArfGAP 1)
- rabl3 (RAB, member of RAS oncogene family-like 3)
- arhgef16 (Rho guanine nucleotide exchange factor 16)
- arhgap44a (Rho GTPase activating protein 44a)
- rhoab (ras homolog gene family, member Ab)
- eps8l3b (EPS8 signaling adaptor L3b)
- dock11 (dedicator of cytokinesis 11)
- arhgef28a (Rho guanine nucleotide exchange factor 28a)
- arfgef2 (ARF guanine nucleotide exchange factor 2)
- cyth1b (cytohesin 1b)
- iqsec3b (IQ motif and Sec7 domain ArfGEF 3b)
- arhgef49 (Rho guanine nucleotide exchange factor 49)
- arhgef3 (Rho guanine nucleotide exchange factor 3)
- dennd3a (DENN domain containing 3a)
- radil2a (Ras association and DIL domains 2a)
- dennd4c (DENN domain containing 4C)
- kank2 (KN motif and ankyrin repeat domains 2)
- tagapb (T cell activation RhoGTPase activating protein b)
- psd2 (pleckstrin and Sec7 domain containing 2)
- mmd (monocyte to macrophage differentiation-associated)
- scai (suppressor of cancer cell invasion)
- stambpa (STAM binding protein a)
- cyth1a (cytohesin 1a)
- dock8 (dedicator of cytokinesis 8)
- psd3l (pleckstrin and Sec7 domain containing 3, like)
- dennd3b (DENN domain containing 3b)
- akap12b (A-kinase anchoring protein 12b)
- f2rl1.2 (F2R like trypsin receptor 1, tandem duplicate 2)
- cdc42se1 (CDC42 small effector 1)
- ccdc125 (coiled-coil domain containing 125)
- si:dkey-29b11.3 (si:dkey-29b11.3)
- git2b (GIT ArfGAP 2b)
- arhgap17b (Rho GTPase activating protein 17b)
- rasa4 (RAS p21 protein activator 4)
- cyth4a (cytohesin 4a)
- git2a (GIT ArfGAP 2a)
- robo4 (roundabout, axon guidance receptor, homolog 4 (Drosophila))
- akap13b (A-kinase anchoring protein 13b)
- kctd13 (potassium channel tetramerization domain containing 13)
- radil2b (Ras association and DIL domains 2b)
- si:rp71-17i16.5 (si:rp71-17i16.5)
- eps8l3a (EPS8 signaling adaptor L3a)
- ralgps1 (Ral GEF with PH domain and SH3 binding motif 1)
- iqsec1a (IQ motif and Sec7 domain ArfGEF 1a)
- net1 (neuroepithelial cell transforming 1)
- arhgap20b (Rho GTPase activating protein 20b)
- psda (pleckstrin and Sec7 domain containing a)
- iqsec1b (IQ motif and Sec7 domain ArfGEF 1b)
- tagapa (T cell activation RhoGTPase activating protein a)
- ripor2 (RHO family interacting cell polarization regulator 2)
